Pathway: cystathioninuria pathway
Species: Rattus norvegicus
Database: Rat Genome Database Pathway Ontology annotations
Description: An autosomal recessive condition resulting from alterations in the transsulfuration pathway of homocysteine metabolism.
Identifier: PW:0002561
Synonyms: cystathionase deficiency pathway; cystathione gamma-lyase deficiency syndrome pathway; gamma-cystathionase deficiency pathway
Parent terms: is a hyperhomocysteinemia pathway
Evidence codes: ISO sequence orthology

Genes annotated directly (2):
- Cth (cystathionine gamma-lyase): ISO from SMPDB
- Cbs (cystathionine beta synthase): ISO from SMPDB
